malignant glioma
Mus musculus, miEAA, MNDR mature

microRNAs (23):
- mmu-miR-140-5p
- mmu-miR-425-5p
- mmu-miR-714
- mmu-miR-149-5p
- mmu-miR-16-5p
- mmu-miR-146b-5p
- mmu-miR-379-5p
- mmu-miR-151-5p
- mmu-miR-541-5p
- mmu-miR-455-3p
- mmu-miR-146a-5p
- mmu-miR-191-5p
- mmu-miR-183-5p
- mmu-miR-708-5p
- mmu-miR-192-5p
- mmu-miR-712-5p
- mmu-miR-744-5p
- mmu-miR-127-3p
- mmu-miR-199a-3p
- mmu-miR-21a-5p
- mmu-miR-467a-3p
- mmu-miR-182-5p
- mmu-miR-378a-3p
